Set: oxidoreductase activity, acting on paired donors, with incorporation or reduction of molecular oxygen, reduced flavin or flavoprotein as one donor, and incorporation of one atom of oxygen
Species: Homo sapiens
Database: Harmonizome dataset GO Molecular Function Annotations
Description: Catalysis of an oxidation-reduction (redox) reaction in which hydrogen or electrons are transferred from reduced flavin or flavoprotein and one other donor, and one atom of oxygen is incorporated into one donor. (Gene Ontology, GO_0016712)
Link: http://amigo.geneontology.org/amigo/term/GO:0016712
Set type: molecular function
Association: gene-molecular function associations from curated gene annotations
Measurement: association by literature curation

Genes (29):
CYP19A1, CYP1A1, CYP1A2, CYP1B1, CYP2A13, CYP2A6, CYP2A7, CYP2B6, CYP2C18, CYP2C19, CYP2C8, CYP2C9, CYP2D6, CYP2E1, CYP2F1, CYP2J2, CYP2R1, CYP2S1, CYP2U1, CYP2W1, CYP3A4, CYP3A43, CYP3A5, CYP3A7, CYP4B1,
CYP4F12, CYP4F8, CYP4X1, CYP4Z1
